Organism: Homo sapiens
Source: Enrichr library GeDiPNet 2023
Set type: genes associated with a disease
Resource: http://gedipnet.bicnirrh.res.in/

Genes (24):
CACNA1A, PIGQ, OTC, ATP1A3, NFIX, SIK1, SLC6A19, CASK, SLC25A22, GNAO1, SLC2A1, CACNB4, PNKP, TRIM8, ATP1A2, CDKL5, ARX, PDHA1, STXBP1, SLC1A3, UBR4, PIGP, SCN2A, NEUROD2

Gene set: Episodic Ataxia
